# M12.6 T cells

Organism: Homo sapiens
Source: BloodGen3 blood transcription modules
Method: co-expression across 16 blood transcriptome conditions

Genes (33):
ACKR3, AXIN2, BCL11B, CCNB1IP1, CD40LG, CFAP36, EEIG1, FAM171A1, FBXO32, FCGBP, GPR18, KLHL3, LRATD2, LRRN3, LY9, MAGEE1, MAN1C1, HS.447508, HS.564504, HS.567464, NELL2, NMT2, NR3C2, NSG1, PASK, PLEKHB1, SHISAL2A,
SIDT1, SIRPG, TCEA3, TSEN54, ZNF256, ZNF548

Module aggregate: A1
